GO term: positive regulation of heart contraction
Species: Drosophila melanogaster
Database: Gene Ontology annotations
Description: Any process that activates or increases the frequency, rate or extent of heart contraction.
Identifier: GO:0045823
Synonyms: positive regulation of cardiac contraction; up regulation of heart contraction; up-regulation of heart contraction; upregulation of heart contraction
Parent terms: is a regulation of heart contraction; is a positive regulation of blood circulation
Regulates: positively regulates heart contraction
Child terms with annotated genes: positive regulation of heart rate (3)
Aspect: biological process
Evidence codes: IEA electronic annotation; IMP mutant phenotype; ISS sequence or structural similarity

Genes annotated directly (3):
- Crz (Corazonin): involved in, IEA; ISS
- fh (frataxin): involved in, IMP PMID:24105471
- Sox102F (Sox102F): involved in, IMP PMID:23696452

Further genes annotated to more specific terms (3):
CCAP Proc Trhn
